# semaphorin receptor binding

Organism: Drosophila melanogaster
Source: Gene Ontology annotations
Aspect: molecular function
Evidence codes: IBA biological aspect of ancestor; IEA electronic annotation; IPI physical interaction; TAS traceable author statement

Binding to a semaphorin receptor.

Genes annotated directly (5):
- otk (off-track): enables, TAS PMID:12367632
- Gyc76C (Guanylyl cyclase at 76C): enables, IPI with PlexA PMID:24284209
- Sema1a (Semaphorin 1a): enables, TAS PMID:12367632; IEA; IBA
- RhoGAPp190 (Rho GTPase activating protein p190): enables, IPI with Sema1a PMID:23177958
- pbl (pebble): enables, IPI with Sema1a PMID:23177958

Genes annotated directly: enables, IEA; IBA (4):
Sema2b, Sema1b, Sema5c, Sema2a

Identifier: GO:0030215
Parent terms: is a signaling receptor binding
